Organism: Rattus norvegicus
Source: Gene Ontology annotations
Aspect: cellular component
Evidence codes: IEA electronic annotation; ISO sequence orthology; ISS sequence or structural similarity

Genes annotated directly (5):
- Tle6 (TLE family member 6, subcortical maternal complex member): is active in, ISO
- Nlrp5 (NLR family, pyrin domain containing 5): is active in, ISO
- Khdc3 (KH domain containing 3, subcortical maternal complex member): is active in, ISS; ISO
- Padi6 (peptidyl arginine deiminase 6): is active in, IEA; ISO | located in, IEA
- Ooep (oocyte expressed protein): is active in, ISO

GO term: cytoplasmic lattice
Fibrous structures of the mammalian ooplasm that store ribosomes and maternal proteins in insoluble form to prevent their degradation, activation and nuclear transfer.
Identifier: GO:0140095
Parent terms: is a intracellular membraneless organelle; part of ooplasm
